NR2E3
Mus musculus, Enrichr library JASPAR PWM Mouse 2025

Set type: genes with a predicted binding motif of a transcription factor near the promoter
Resource: https://jaspar.elixir.no/

Genes (2425):
Psmd14, Senp5, Serpinb6a, Spmip2, Or6c6, Bmp1, Or2d2, Pla1a, Cnot7, Agr2, Sh2d1b1, Tppp, Hepacam2, Pla2g4e, Abca8b, Nectin3, Actrt1, Ggps1, Ccdc60, Gucy2f, Nmi, Mageb5, Osr1, Xkrx, Mmrn1,
Adgrl4, Krt26, Aldob, Med22, Ska2, Mrps25, Erh, Phax, Ptger2, R3hdm1, Fam240b, BOLA2B, Neu3, OR4C6, ZNF449, Nefl, Eif5a2, Pde6c, TAS2R4, Ubr3, St6gal1, Opn4, Krt33a, Rnf223, Cdh19,
Lgals3, Zcchc8, PPP1R2B, S1pr1, Gpr158, Ap3b1, Clec4d, Gad2, Klrd1, Slc25a21, Stat4, Clec10a, Psmd4, Sf3a1, Ildr1, ZNF429, Fundc2, Ptk6, Pidd1, Pcdhb1, Trim62, Ifi211, Medag, Erc2, Defa6,
Lrrc3b, Ear3, Il36rn, Glt6d1, Lipf, Glp2r, Nfe2l1, Pdlim4, Eml1, HLA-DRA, Insl5, Scd1, Marveld1, Tnfaip6, Nphp1, Slco1c1, Ppp4r3c1, Slc16a8, Fsbp, Nemf, OR5L1, Rap2c, Zfp524, Or4p4, Aspn,
Or6n1, Klhl9, Tiam2, Sumo2, Gsr, Yap1, Cyb5b, Ccdc25, Togaram1, Rhot2, Hnrnpc, Pin4, Bag4, Sp5, Scrg1, SPDYE21, Dync2h1, Ell3, Get1, Prps1l1, Pard6b, Trex2, SGO2, Dlec1, Fgg,
Zfp260, Saal1, Ly6k, Triap1, Hjv, Or51f1, Sgpp2, Foxl1, B3galt2, Herc3, Or6c65, Ptdss2, OR8G5, Actl7a, Artn, Lyg2, Wee2, Cox11, Pes1, Mlf1, Crisp1, Stk26, Prkar1a, Tlcd3b, Aurkaip1,
Srbd1, Magel2, Fam120b, Tespa1, Pars2, Far1, Spata13, Sema5a, Pgc, CYP4F2, Samd13, Tm9sf2, Slc8a1, Cd209a, Smim22, Unc13c, Cma1, Spata1, SLFN12L, Parva, RNASET2, Cpxcr1, Lama2, Glyatl3, Trim66,
Stoml3, Or52p1, Exosc9, Glmn, Osbpl11, Fyb1, Or4c15, Slc5a5, Fuca1, Dhrs7, Ywhaz, Enpp5, Trnt1, Cfb, Cabyr, L1td1, Trp53rkb, Adrb3, Pex13, Mtmr1, Epsti1, Srfbp1, Tinagl1, Spata31h1, Vrtn,
Spmip3, ZNF34, Armcx2, Steap4, Tmem150c, Hoxc4, Dnaaf9, Or4c12, Pfdn5, Ccdc179, Ube2d2a, Zfyve1, Rad50, Pdzrn4, Lrif1, Ttc38, Marchf10, Mob1a, Stk4, Errfi1, Prss23, Zbtb42, OR5T3, Rgs9bp, Gpr160,
Tex26, HLA-DRB5, Prrg2, S100a5, Prm2, OR7E24, Garin1a, Rps9, Phyhipl, Gal3st3, Ints3, Kti12, Ctse, Trim43b, Pcdhga3, Or4a47, Dgkb, Psmb7, Sdhaf3, Nck2, Paox, Ambn, Hoxc11, Prc1, Plcb1,
Smpd1, Gtf2e1, Akr1b10, Mefv, Or2a14, Jarid2, Piwil4, Foxn2, Olah, Vps51, Exoc2, Or6c70, Lrrc51, Lzts1, Ggh, ZNF324B, Fam163a, Lamtor3, Inhca, Teddm1a, Pate3, Cby1, Eif3m, Lgals8, Tpsb2,
Rimbp2, Ube2s, Frat1, Wtap, Rhoq, Prss2, Ifnl2, Duoxa1, OR2AK2, Zfp346, Nnmt, Pianp, S100a8, Minpp1, Mrm3, Pln, Bnc2, Lin37, Tas2r138, Klf1, Oas1b, Foxred1, Col4a5, Nox1, Or56a3,
Tanc1, OR5H15, Scel, Vamp8, Kin, H2bc15, Tecta, Mettl14, Rabggta, Aste1, Or4q3, Myot, Hsbp1l1, Pdia4, Pierce1, Psma5, Mrgprg, Hesx1, Gstm2, Mylk, Siglec1, Ugt2a1, Rpl35, Asf1b, Arid4b,
Or10q1, Mepe, Pus10, Ibsp, Rbm44, Ostn, Pcdhga5, Lcn12, Hoxb2, PNMA6F, Prnd, Ackr4, Mideas, Pdgfrl, Or52d1, Mapk8ip2, Otud6a, Or10a3, Pif1, Or2y1, Abca5, Atp6v1g2, Gpr149, Cdh5, Cnpy4,
Nupr1, Or8k3, TAS2R1, Or5m3, Serpinb13, Enthd1, Fut8, Gkn2, Kifc2, Stab2, Ncoa3, Mroh9, Slc28a3, Pabpc4, Irf3, Col6a5, Gys2, Cimip6, Slc48a1, Zpld1, Slc6a13, Pdzd2, Vps72, Pdcd6, Tmem116,
Nfat5, Wdfy2, Musk, Cfap44, Slc67a2, Sycp2l, Tnks2, Kat8, Chp2, Map2k7, Rnase1, Or10ad1, Fam161a, Erbin, Or5m9, Lpp, Rplp1, Gemin6, OR7D4, Zkscan4, Dcn, OR7G2, Snapc3, Lrrc42, Zc3hav1,
Hax1, Eif3j1, Or52r1, Nufip2, Or9k2, SLCO6A1, Gatm, Rtn2, Ap4e1, Rtl8c, Gpr85, Sall2, Or5d14, Rars2, Babam2, Cks1b, Rps28, Pkn2, Mageb18, Srek1ip1, Or2t6, Popdc1, Hsp90aa1, Fbxw20, Lman2l,
SERPINB3, Mrm2, Ints5, Plekha8, Usp21, ZNF892, Baz2a, Dusp28, Rilpl2, Gtf3c2, Skic8, Acmsd, Actr5, Ankrd31, Noxo1, Retnlb, Serpinb7, Gcc1, Os9, H2bc13, Nlrp4e, Rptor, Mrpl1, Prss12, Dus4l,
Zfp57, Timm10, Ddo, Evi2b, Ppard, Pram1, Npff, Plag1, Prickle1, Proser2, Rragb, Mesp2, DYNLT1, Edem1, Glb1l2, Gpr143, Nat8, Hydin, Zkscan2, Exo1, Haus7, Gpnmb, Mrpl30, Sdhaf4, Odam,
Ccr3, Zbtb4, Angptl6, Cd5l, F8, Tmem144, H2ab2, Mageb6-ps, Prcp, Ets1, Nkg7, Riox1, Nop10, SERPINA1, Mccc1, Vav3, Cep15, Acly, Nptx2, Gzma, Syce1l, Ccdc28a, Pmpcb, Or4d6, Ogdh,
Slc20a1, Tmem218, D5Ertd579e, Or4d10, Fam53c, Ints12, HLA-DQB2, Myh1, Ribc1, Or11g2, Hif1an, Inka2, Ccdc83, Csnk2b, OR7G1, Or5b12, Lipt2, B4galt7, Slc28a2, Adig, Pomt2, C1qtnf3, Sst, Or6s1, Vldlr,
Dnah14, Ccn4, Gadd45b, Or8b3, Rsbn1l, ZNF780A, Msl2, Homer1, Csde1, Cd24a, Arhgef6, Iqcb1, Ttc7, Nodal, Csn1s1, Flii, Tcea3, Ctsh, Gm14569, LOC107987479, OR5K2, KHDC3L, C1ra, Shld3, Tmt1a,
EIF2S3B, Zranb2, OR4X2, Fmn1, Asdurf, Sec24d, Gpr15, TSSK1B, Wdr5b, Parl, Mocs2, Ramac, Rabgef1, Tmem276, Mcc, Pskh1, Myl6b, Dab2, Il31ra, Srp54a, S100a14, Spmip7, Atp6v1b2, Col5a2, Lipc,
Rexo2, Tbx22, Or6b3, Smim15, Degs1, Wdr82, Myh13, Pmch, Sardh, Zfp1, H4C15, Ube2j1, Slc43a3, Heatr5a, Bloc1s4, Dnajc17, Selenbp1, Ifi44, ZNF724, Rad21l, Fgf11, Gal3st4, Sema3c, Vstm5, Adcyap1,
Cdc37l1, Cxcl3, Adam17, Txn2, Slc39a8, Acyp2, Actr6, Arpc1b, Tmem128, Vpreb3, Or1n1, Agr3, Pdcl, PRR23B, Kif18b, Bglap, Ovch2, Rangrf, Plscr1, Eif1b, Lsm14a, Isca1, Tmem71, Spmip9, KHDC1L,
Aldh1b1, Serinc1, Ctnnd1, Myo5b, Tal2, Tyk2, Smim33, Lcn6, Sec14l3, Papolb, Fabp4, Lsm2, Pnrc1, Gask1b, Gmpr2, P2ry12, Trim56, Pzp2, Vsig8, Macc1, Rp9, Cpa4, Unc119b, Tmem184c, Rrh,
Spata7, Fbxo8, Rchy1, Gins4, Pcdha2, Tmem235, Dipk1c, OR5K4, Or9q2, Tinag, Cpb2, Bco2, Ccdc3, Emc7, Plk4, Sugt1, Lmnb2, KRTAP13-3, Aifm2, FAM25G, Qsox2, Adgra2, Sync, Fstl4, Sdc2,
Mef2c, Cbr1, Twist1, Elf4, Ncbp3, Ntaq1, Ift81, Gnat3, Plppr2, Dcun1d5, Akap12, Slc24a1, Il11, Fbxl15, Elovl6, Scn2a, Vma21, Rcc2, Scpppq1, Ankfn1, Cnot11, PCDH11Y, Thsd7b, Il27, Atat1,
Zfp775, Tgif1, SPIN2B, Klrc1, Mrpl50, Gsdma, Vnn1, Fabp5, Nox3, Mei4, Mia, Inmt, Col4a6, Pdcd2l, Gm2a, Nmnat3, Vwc2l, Or6k3, G2e3, Ehbp1, Pou3f4, Mob1b, Or13g1, Folr2, Or10w1,
Pla2g4c, Mxd4, Fbxo43, Gimap8, SULT1C4, SLX1A, Gabarapl1, Serpinh1, Celf2, A4gnt, Tlr6, Efcab12, Mrpl16, OR51C1, Micu2, Or8i2, Bcam, Ankrd37, Tmigd1, REG1B, Srpx2, Fsd1l, Txnip, Pdzk1, Tmem254,
Gipc1, Arhgef15, Or8b12, Brf2, Psrc1, Fancl, Tmc4, Selenos, Spocd1, Slc6a3, Luzp1, Melk, Pcdhb15, Dffa, Lpar4, FAM9B, Cd96, Tcf20, Nkx2-5, Ubl4a, Foxa3, Eif5, Nup35, Acvr1, Mospd2,
Dglucy, Srsf11, Dennd6a, Dock7, Ints13, Sub1, Champ1, Zfp474, Dcstamp, Igsf1, Cilp2, Rps8, Or2w3, Krt19, Xrra1, Rad54l, Tnfrsf11b, RNF113A, Eci2, Plcz1, Dars1, Ddx3y, Tmem92, Kif14, Phf7,
Tstd1, Ube2a, Iyd, Sycp3, Agtr1a, Pcolce2, Serpinf2, Ptpru, Ccr2, Krtap3-3, Fmod, Or5b3, Snrpa1, Fpr2, Cdc34, Zfp628, Sox9, Srsf3, Aph1b, Dpysl4, Or11h4, Adipoq, H1f5, Sft2d1, Fth1,
Atic, Il22, Ide, Rad23a, Bag2, Dppa3, Rag2, Fmo4, Spag6, Snx21, Serping1, Apol7a, Dmtf1, Klhl28, Mbnl2, Srpx, Adam20, Tmbim1, H2bc4, Csta1, Rnf41, Pdcd10, Vim, Mnat1, Sltm,
Foxq1, Eefsec, Brcc3, Alg14, Sacs, Fat2, Fra10ac1, Svs3a, Rdh14, Nxpe2, Atad5, Wbp1, Brms1l, Hat1, Capn7, Eppin, Phldb2, Kif5b, Fgr, Nubpl, Sntn, Polk, Ckap5, Bicdl2, Cuzd1,
Plac8, Ocm, Ermn, Pparg, Hgsnat, Sbk2, Prss48, Tpx2, Tex13b, Cblif, Tmem207, Cnbd1, Adgrg1, Pcbd1, Ccdc68, Etv3, Sh3bp1, Rnase4, Tex55, Zp4-ps, Cactin, Smpx, Saxo1, SERPINA3, Cmklr2,
Lyve1, Asb15, OR1A2, Bag5, Atpaf1, Mmp12, Lum, Cdc25c, POLR2J3, Cpeb2, Lax1, Acbd5, Cenpa, Slc35f1, Potefam1, Tph2, Ppp1r1c, Slc22a8, Dpp8, Gyg1, Gje1, Lgmn, Or4f17, Zg16, Lin9,
Gbp2, Dkk4, Dnajb6, Morc3, Gpr174, Exoc3, Rbms2, Blnk, Kdelr2, Clstn1, Kcnk7, Eif3k, Ipmk, Cd34, Tmem190, Pggt1b, Ssbp1, Glt8d1, Ncor1, Zmat3, Accsl, Casp14, OR10H2, Slc38a1, Krtap5-2,
Spta1, CES2, Ptpn3, Cdk2ap1, Ttc21b, KRTAP4-5, Rnf19a, Ccs, Pax3, Igf2bp1, Mto1, Lix1, Syngap1, Capn3, Slc44a3, Cd247, Rbm47, Bpifb2, Il1rl1, Rln1, As3mt, Pls1, Pcdhac2, ZNF444, Slc6a20b,
Npr2, Peli1, F13b, Zcchc2, Mael, Pcdhga10, Sptlc1, Nkx1-2, Efhc2, Pot1a, Rbm12b1, Wwox, Colgalt1, Sult2a1, Or56b1, Rbm8a, Wscd1, Spop, Cdhr3, Top3b, Tubgcp4, Eif3h, Ecrg4, Ntrk3, Wdr11,
Rffl, Adamts10, Plekhd1, Tbcd, Plekhg1, Ifit1bl2, Eid3, Aldh1l1, Rngtt, Adamts20, Thoc2, Zup1, Ndufs4, OR4C16, Rnf7, Ptpn13, Prr32, Fosb, Igf2r, Rpap1, Paqr5, Tmem106b, Atg7, Or3a1, Srsf9,
Ppig, Ccdc157, ATP5MGL, Jam3, Pmel, Uts2, Zranb3, Toe1, Gtsf1, Ascc3, Gprc5a, Or52n2, Ubxn4, Ypel5, Nop53, Ldb3, Abca7, Aebp2, Trp53i11, Evi5, Gripap1, Ssbp3, Sytl5, Irgq, Araf,
Arpc5, Dhx32, Slc45a2, Mcm4, Tmem89, Il18, Dock3, Efcab7, Map3k4, Pxdn, Ubtfl1, Gcsh, Rnf168, Dclk1, FAM90A19, Dok7, Zfp354a, Nlk, Dusp19, Slc19a1, Magi1, Arl9, TCL1B, Or5d18, Zfp655,
Ppp2r5a, Ift25, Areg, Chia1, Robo3, Chaf1b, Dapk1, Wfdc13, Ccdc200, Arf4, Arhgap11a, Plekhb2, Gtpbp4, Usp32, Ccdc89, Wasf1, Klk6, Krit1, Plcb4, Sfrp4, Clk4, Alkbh6, Ccnd2, Rpp40, Tbc1d13,
Tmub1, Catsperg2, Mindy4, Or4k1, OR4C46, Lrrc47, Hps6, Zfp112, Cd80, Ptar1, Krt222, Npc2, Bin3, Dcaf8, Npvf, Arhgap9, Cdh10, Acot1, Hagh, Arhgef7, Cysltr1, Nanog, Prex2, Mynn, Slc7a2,
Dido1, Prkg1, Or10g3, Nsmce3, Creb3l4, Or51b4, Borcs5, Ndufa5, Mrpl37, Rasl11a, Aldh1a1, Zdhhc11, Ppm1f, Adamts6, Oasl2, Mrpl44, Vta1, Tbx19, Knstrn, TRIM6-TRIM34, Hsd17b10, Tnfsf8, Rps6, Ms4a2, Nt5e,
S100a4, Csnk1a1, Rsph1, Grxcr1, Fgfr1op2, Galk2, Slc38a5, Ccnyl1, Nae1, Ccdc87, Myh11, Atp13a1, Gli1, Smim13, Ppp1r16b, Orc3, Lrrc40, Larp6, Ero1b, Bcl11b, Ankef1, Dtd1, Rbm11, Nps, Slc18a1,
Or8d2, Cxcl17, Samd14, Stk39, Pomgnt2, Itgb1, Bcl2l15, Or4n5, Agk, KRTAP10-11, Slc25a45, Dcakd, OR2T5, Aqp4, Clec4a2, Hebp2, Plac1, Yes1, Uxt, GOLGA8G, Zfp750, Soat1, Nmt1, Mrgprx1, Itpkb,
Schip1, Or51i2, Cox5b, Krt5, Ermard, Pcdhga12, Ankrd13a, Smim26, Phactr1, Cidec, Selenop, Sec16b, Hck, Gm21992, Prss55, Slc17a3, Pcnx1, Uap1, Or51q1, ZNF839, Cnep1r1, Map3k19, Alkbh5, Fgf13, Tmem106c,
LCE7A, Drc12, Polr1b, Ccm2, Tatdn3, Capns2, Trem1, Ncf2, Sec62, Trim7, Scn10a, Fosl1, C1qbp, Mdfic2, Rnf121, Fabp2, Spata17, Arf6, Cd8a, Cdc40, Adgre1, Lrrc15, Tmem81, Pdzd9, Pcdhb5,
Ndufaf4, Unc13b, Or2l13, Vdr, Igsf8, Fam227a, Myf5, Daw1, Gpkow, Kng1, Tgfbr2, PYDC1, Atp5f1c, Foxj3, Tcf7l2, Hmgxb3, Cd207, Mapk1ip1l, DEFB132, TAS2R10, Tmem165, VN1R4, Csrp1, ALPP, Epha10,
Fabp9, Meioc, Slc17a6, Itk, Fzd7, Mtmr6, Mocos, Npdc1, Slco2a1, Ugt3a2, Mlxipl, CLDN34, Prnp, Derl1, Slmap, Taf9, Smc1a, Klk1, Faim, Hao2, Atp23, Lyst, Pla2g7, Glyat, Prkag1,
Cntn6, Dusp7, Senp2, Icam2, Klhl30, Ndst3, Stam, Ss18, Strit1, Rbks, Psmd7, Ift172, Htr3b, Mark1, Dnajc10, Erich2, Ahdc1, Ssbp2, Ly6l, Rab29, Ccl8, Btbd10, Trit1, Usp18, Btbd3,
CYP2J2, Septin14, Zfyve26, Hspe1, Sp8, Grm8, Or2ag2, Neurod4, Or56a4, RBMXL3, Rnaseh1, Zfp217, Atosa, Laptm4a, Pcdhga9, Mfap5, Eif4a3, Mpz, Pclo, Acadl, Mrpl41, Or5ap2, Sel1l2, Or10d3, Pde4d,
Ppwd1, Rgmb, Cfap69, Pttg1ip, Cul5, Hoxb5, Golm2, Sat2, Etfrf1, Mrpl40, Prdm1, LOC112694756, Cdh18, Colec11, Clpx, Mbnl1, Itprid2, Pnkd, Nlrp9b, Appl1, Adgrg7, Pcdh9, TGIF2LY, Ugt1a6a, Mthfd2,
Pla2g1b, Or52a5, Or6f1, Sepsecs, Proc, Vit, Nme5, Leprot, Ankrd40, Cyp7a1, Psme2, Il10rb, Tsc1, Atp1b4, Eid2, Smim8, Cldn7, Mcoln2, Angptl3, Pdcl2, Nosip, Fam98c, Dnai7, Dusp12, Ptpn18,
Cfap141, Or2a5, Klk8, Slc30a9, Cdca2, OR4C45, Il20rb, Catsperd, CT45A10, TAS2R60, Egfl7, Snd1, STON1-GTF2A1L, Tll2, Ntng2, Reps1, Rgs21, Kcnj13, Exoc6, Cacybp, Pex12, Dnaaf6, Cenph, Tmem140, Mtmr2,
Or2w1, Tff3, Cdt1, Mon1a, CLEC4C, Txndc12, Ppp1r15a, Tex101, OR8U1, Lhfpl5, Cd200r1, Or51e2, Akap7, Scn8a, Omd, Tas2r142-ps5, Or5al1, Snrpd2, Asb11, Cd55, Ankrd54, Tbx5, Castor2, Scyl3, Gcg,
Atp5f1b, DYNLT2, Tfcp2l1, Or5as1, Prmt3, DEFB4B, Tsga10, Nbdy, Chst9, Ppp1cb, Or5k3, Trim14, Folh1, Zftraf1, Fam117a, Fbln5, Catspere1, Frmd6, Cyth2, Polr3e, Rep15, ZNF831, Adrb1, Cpa2, KRTAP4-3,
OR8H3, HBA2, Trmt10b, Or2h1, CYP2A7, Mical1, Gbp4, Atg4a, Psmd8, Uri1, Arhgap26, Tmc5, Rit2, Fam168a, Mplkip, Cic, Lyn, Mgst1, Tas2r146-ps1, Neb, Fyco1, OR7G3, Or4d5, Or6c68, Npy1r,
Zfyve21, Chordc1, Pycr2, OR8K5, Or2v2, Alkbh3, Cela3a, Nol12, Phf11, Eif2ak3, SUPT20HL2, Dach2, Mindy4b-ps, Or4e2, Ces1g, Tbl1x, Agbl1, Tufm, Arl13a, Tac1, Golt1a, Ptger4, Zscan5b, Hmgcs2, Dnhd1,
Ugt2a2, Rgs12, Eif2s2, Myb, Saraf, Tecrl, Lmnb1, A1cf, Tmed4, Mmp28, Cgrrf1, Edn2, Eif1ax, LY6S, Trim37, Chchd7, Aadacl4, Gstp1, Hic2, Nek9, Hmgcs1, Ppm1b, Pla2g2a, SLCO1A2, Mrpl55,
C1s1, Parn, Ddi1, Trmt2a, MAGED4, MIURF, S100a6, INS, Tlcd5, Nek7, Gdnf, ZNF845, Aoc1, Or14j1, Slc43a1, Zfp36l1, Acap1, Qng1, Cops2, Milr1, Znhit6, Magt1, Oxa1l, Endov, Il5ra,
Avil, Kcnh1, Igsf6, Tbl2, Gtf2ird1, Cog3, Hexim1, Psmc4, Or5d16, Ifna7, Wdr41, Fate1, OPN1MW3, Smg5, Cmc4, Syne1, OR5J2, Itih4, Ndst4, Rnf13, Tmem79, Or56b2, Hspb3, Ube2t, Vsig4,
Lect2, Mutyh, Mat2b, Birc7, Arhgap23, Phkg2, Cfap210, Asic5, Tedc1, Trdn, Spx, Fstl5, Tmprss11f, Pef1, Trim5, Ndufb1, Stil, Ccdc136, OR14A2, Cep44, Themis2, Rptn, Atrn, Cited4, Acrv1,
Pcdhb4, Map9, Tmem126a, Tmem37, Nrk, Atg16l1, Nars2, Thap2, Acsbg2, Smarcal1, Eea1, Suclg1, Card11, Wdr31, Ccdc66, Pmp2, Pptc7, Arhgap30, Or52n4, Stk24, Ephb2, Crispld1, Uspl1, Uty, Arap2,
Or4k15, Krt36, Spats2l, Atp13a4, Mmachc, Slc18b1, Magea10, Gnptab, Ehmt2, Rpp25, Tmem219, Rcan1, SLFN11, Tigd4, Spink1, Msantd3, Cln5, Dhcr24, Cog2, Kcnh8, Itm2c, Fbxw4, OR5M1, Fiz1, Cass4,
Pih1d1, TAS2R14, Itga9, Degs2, Itsn2, Ift56, Cdh15, Amotl2, Tnrc6a, Or51e1, Nlrp1a, Or5an1, Nadk2, Csf2rb, ZNF189, Adam7, Mthfd1l, Naa30, Zfp263, Hbp1, SPATA31F1, Lsmem1, Dntt, Capza3, Spmip8,
Lsg1, Ovgp1, Rrn3, Epha4, Sccpdh, Trappc13, Dhfr, Tank, Prss21, Tmem61, Fam110c, Havcr1, Lrfn3, DEFB107A, Smyd1, Clec5a, Prr16, Acsl5, Vsig2, Tmem87b, Tnni3, Zpbp, Iars1, Tafa2, Slc9c1,
Tnip3, Tmem94, Csnk2a2ip, Ccn3, Ints4, Clcf1, Taar2, Gpx1, Ccdc47, Lrrc8d, Abcd3, Naa15, Fgf10, Efcab5, Map7d3, Crybg3, Nrcam, Lhx2, Iba57, CLCA4, Ddx11, Trem2, Klhdc8b, KRT6C, Ido2,
Lrig1, Or5d3, Polr2k, Vpreb1a, Gpr171, Ugt1a7c, Trmt5, Or8a1, Ccser1, Snx12, Mtx3, Hdac9, Zfp618, Clec9a, Trim60, Dcx, Apobec4, Plcl1, OR5W2, Zfpm2, Or2i1, ZNF169, S100a9, Timcc, OR13C8,
Fndc8, CALML5, Lsm1, Foxe1, Nipsnap3a, Heph, DEFB105B, Tmtc3, Ttf2, OR2AJ1, Rgs18, Nr5a2, RSPH3, Lingo2, Stxbp4, Spns1, Thoc1, Lpar1, Msrb2, Pcdhb16, Cetn3, Capza2, Nprl3, SSX4B, Cfap52,
Bdh2, Spata6l, Slc66a2, Mrpl19, Qser1, Nop58, Or13c3, Abca6, Epha1, Fcsk, Srsf1, Ankrd22, Dnaja1, Ptrhd1, Psme4, Or2d3, Eif3b, Ilk, Gfi1b, Spink4, Icmt, Numa1, Plekhm3, Pcdhgb2, Sf3b6,
Srebf2, TAS2R13, Pi4k2a, Ptprh, TAF1L, Creb5, Ppp2r1a, Tnfrsf12a, Tacr1, Erich6, Nono, Vstm2a, CCL21, Enam, Cstl1, Tmem209, Top6bl, Crnn, Rec114, Fkbp10, Scyl2, Gpx6, Pclaf, Plppr3, Ttll2,
Ndufa3, Or5m11, Lrit2, Redic1, CDY2A, Tfap2b, Foxc2, Eif3e, Itgal, Lap3, Sostdc1, Ranbp2, Dmrta2, Cd48, Mtfr2, Clcn4, Prkar1b, Gja1, Ca1, Id1, Cpne4, Cog5, Or4c11, Drp2, Slc6a15,
Cdk5rap1, Or9i1, Eya2, Or51g2, Coro6, Ano10, Prim1, Col1a2, Nfia, Kmo, F2r, Klf18, Ccdc73, Palld, Rps23, Cep152, Slc30a2, Vwa2, METTL2B, ZNF362, Lrrtm2, Crispld2, Rpl29, Slc4a2, Tmem242,
Desi2, Zfp207, Vps13b, Afg1l, Slc26a5, Gjd4, Cnnm2, Bex2, Psmd13, Rnf212b, Cdc5l, Bmp15, ZNF561, Cpsf3, Bpnt1, Mmp13, Ktn1, Klrb1, Mybpc1, OR9H1, Slc38a10, Babam1, Pxt1, Ptcd3, Yipf4,
Fadd, Ube2e3, Fam3b, Rd3l, Zfp2, Gatc, RBMY1D, Cdk8, Gbp6, CYP3A5, Ssr1, Lman1, Bcl10, Ces4a, Epha2, DEFB110, Amelx, Evc, Coq8b, C1qtnf5, Pgpep1l, XNDC1N, Hus1, Osr2, Gk5,
Cdh26, Pogz, Srsf12, Spint4, Phospho2, Lnx1, Cwc27, Zfp90, Rgs4, Tmem232, Tle2, Axdnd1, TAAR8, Commd10, Otx1, Pou5f2, Cfap45, Rax, Rbbp5, Ccdc57, Oxgr1, Eef1e1, Ppp1r14c, Osbp2, Edc3,
Il1b, Wdr20, Nudt19, Bud13, Tpte, Klhl24, Gtf2f2, Psmd10, OR5AC2, Arid1b, Tmem102, Mpped1, Mpo, Rbbp6, Adtrp, Srl, Isca2, Snw1, Cenpk, Gtf3a, Slc35d1, Mars2, Tmx3, Aass, Rmdn2,
St6galnac1, Fscn3, Ifi44l, Zfp385b, Clec2d, Best3, Anxa1, Agbl4, Irf4, Impg2, Esyt2, Rnf4, Eef1akmt1, Or6x1, Ang, Ascl4, Pdgfra, Ufc1, Ogn, Btf3l4, Grik5, Fbxo4, Tfec, Ros1, Map4k1,
Pcdhgc5, Qpctl, Tekt2, Tmem150a, Pon3, Allc, Gemin2, Or4l1, B4galnt2, Gsdmc, Rad51b, Slc36a2, Hif1a, Topaz1, Gadd45g, Cops4, Gng5, Sh3bgrl2, Crppa, MBD3L5, Xirp2, Zbed3, Tmem9, Plod2, Yipf7,
CYP4F8, Aplf, Kcna2, Glod4, Pou1f1, Tex36, Dsc3, Kics2, Susd5, Or8b8, Ndufa7, Hhla1, Soat2, Necab1, Fuca2, Npy5r, Lrg1, Hibadh, Shh, Ca7, Ak5, Pias3, Heatr3, Selenoo, Casp1,
Idi1, Ankib1, Spam1, Or10x1, Gzmb, CYP4F12, Trnau1ap, Ssmem1, Neil2, Phlpp1, OR5P2, Tktl2, Fbln7, CFC1B, Arhgef26, Tex46, C2cd3, Pcdha4, Pacs2, Foxi3, Nes, Lyg1, H2al3, Cep72, Kansl1,
Awat1, Zfp711, Kdm5a, Catip, Rtp4, Ppp3r2, Mrpl53, Pex26, Kynu, OR14C36, Sppl2c, Or2a12, Pigu, Prl, Sgf29, Rlig1, Cldn2, Or6c1, Ddias, Ptprc, Meis3, Cd3d, Cfap263, Mbd1, Pcm1, Fam168b,
Lmtk3, Fam81b, Esrrb, Ftsj1, Flrt3, Mga, Cd300lf, Utp25, LILRB5, Lipi, Lgi4, Prickle3, Gml, Sh3gl3, Or8d1, Slc27a2, Cep290, Rbm28, Dmbx1, Cxcl10, Atoh7, Il3, ZNF44, Nrdc, Lsm5,
Afm, Taf6, Gbgt1, Trim38, Gng11, Prdm5, Clrn3, Impdh2, Apobec1, Bcap29, Muc20, Or4b1, Ptcra, Dtymk, Mtif2, Hpgd, Gnb4, Onecut2, Sult6b1, ZNF233, Hspa1l, Tbccd1, Zfyve19, SLC22A9, Obp2b,
Upf2, Eif2s1, Shcbp1, C4a, MS4A6A, Pnrc2, Krtap15-1, Glra2, Dnaaf3, Tmem39b, Slc6a19, Cbx2, Dthd1, Sec61b, Rida, OR7A17, Nbeal1, Rhbdf2, Ahcy, Mucl3, Eqtn, Mrps16, Hps3, Mpeg1, Serpine1,
Or1j4, Nr2c2, Pgbd1, Ttr, Slc38a11, Hdac4, Cyyr1, LIMS3, Cd44, Tceal6, SPINK9, Tbpl2, Brinp3, Olfm3, Mlec, Edil3, Runx2, Wdfy1, Krtap7-1, Acot9, Pp2d1, Or6n2, Cripto, Rap1gap2, Cdhr4,
Ptcd2, Abcb5, Airim, Trim11, PRAMEF7, Or11h7, Blzf1, Fam174b, Kdm5b, Ankrd44, Batf, Pigs, CTAG1B, Nsun6, Agbl5, Tmprss11d, Mlxip, Akap13, Pdpn, Zc3h4, Hemk2, Tmem45a, Fat1, Col20a1, Smim9,
OR1F1, Ldlr, Dnajc25, Dkkl1, Gcat, MS4A4E, Cd53, Ptchd3, Ppp1r9b, Cep112, Slc51a, Mrps30, Rgs19, OR4A16, Cd36, Ercc5, Pigl, Pcdh15, Dram1, Tmem123, Pcbp4, Sh3bgrl, Dpp9, Mpg, Wnk3,
Ucma, Arhgap15, Cd22, Asb14, Abcd4, Zfp580, Stard3nl, Smim31, Cfap107, Mgll, Acad10, Rpgrip1, Sack1g, Lrit1, Mmp2, Tert, Lrrtm4, Ensa, Strc, Rnf145, ZNF582, Sema3a, Stx19, Mettl13, Coa8,
KIAA1217, Katnbl1, Pcdha8, Atp6v1h, Alyref, Smim35, Plekha4, Ptk2b, Ei24, KRTAP5-11, Lrrk2, Hsd3b1, Galnt12, Ifng, Csmd3, Rbmx, Ccdc190, Mbd4, Smim18, Papss2, Psmb6, Sucla2, Kmt5c, Rint1, Tcim,
Nr2e3, Cenpe, Krt71, Arsj, Ptdss1, Nol6, Ankrd39, Zp2, Eapp, Cdh17, Ndufa12, Mycn, Ifitm5, Taf7, OR4F29, Tex12, Entpd4, Serpinb9, Pcdhb12, Myl1, Drc7, Mrps27, Pan3, ISOC2, Insl6,
Smpdl3a, H13, Or6c74, Wac, Kcnab1, Spaca9, Serpina1f, Dmrta1, Igsf10, Tdg, Defb36, Or10g9, Slc6a7, Atg2a, Crtac1, Rexo1, Gfral, Slc44a5, Socs2, Eps8l1, Xrcc6, Gtpbp10, Slc38a6, Tmem167, Ncr1,
Etv1, Cpox, Stox2, Nanos2, Xpot, Nagpa, Pgk2, Tmem161b, Or2t35, Kctd9, Fgfr4, Gpx8, Cngb1, Mboat1, Hkdc1, Drd3, Mterf4, Rfpl4b, Hoxa10, Pmepa1, VN1R5, Hemgn, Adam2, Pbld1, Il17c,
TCP10L, Sco2, Hoxd11, Thumpd2, Rtraf, Zfp507, Hypk, Serpina5, Or52w1, Lzts2, Mmp3, Cracd, Pcdhb11, Arpc2, Notch3, Col28a1, Mc2r, Tor1aip2, Sfpq, Gpr119, Man2c1, Epb41l4a, Fblim1, Clec3a
